Organism: Dictyostelium discoideum
Source: Gene Ontology annotations
Aspect: biological process
Evidence codes: IBA biological aspect of ancestor

Genes annotated directly (1):
- DDB_G0287331 (hypothetical protein): involved in, IBA

GO term: store-operated calcium entry
A calcium ion entry mechanism in the plasma membrane activated by the depletion of calcium ion from the internal calcium ion store in the endoplasmic reticulum.
Identifier: GO:0002115
Synonyms: capacitative calcium entry; SOCE; store-operated calcium import
Parent terms: is a calcium ion transport
